# AMP salvage

Organism: Gallus gallus
Source: Gene Ontology annotations
Aspect: biological process
Evidence codes: IBA biological aspect of ancestor; IEA electronic annotation

The chemical reactions and pathways resulting in the formation of adenosine monophosphate (AMP) from derivatives of it (either adenine, ADP or adenosine 3',5'-bisphosphate) without de novo synthesis.

Genes annotated directly (2):
- APRT (adenine phosphoribosyltransferase): involved in, IBA; IEA
- APRTL (adenine phosphoribosyltransferase like): involved in, IBA

Genes annotated directly: involved in, IEA (4):
ADSS1, ADSL, ADA, ADK

Identifier: GO:0044209
Synonyms: adenosine monophosphate salvage; AMP biosynthetic process via salvage pathway
Parent terms: is a AMP biosynthetic process; is a purine ribonucleotide salvage
